Drugs and their targets in the Therapeutic Target Database (DSigDB)
Organism: Homo sapiens
Each line gives the genes, then the name.

inhibitor of TERT -> Naphtho[2,3-f]quinoxaline-7,12-dione, 2,3-dimethyl-
inhibitor of TERT -> Pibenzimol
inhibitor of TERT -> 2,7-Bis[2-(isobutylamino)acetamido]anthraquinone
inhibitor of TERT -> NSC-745795
inhibitor of TERT -> 7,8,3',4'-tetrahydroxyflavone
inhibitor of TERT -> 2,7-Bis(4-chlorobutyramido)anthraquinone
inhibitor of TERT -> 2,7-Bis[3-(propylamino)propionamido]anthraquinone
inhibitor of TERT -> 2,7-Bis(phenylpropionamido)anthraquinone
inhibitor of TERT -> 2,7-Bis[3-(butylamino)propionamido]anthraquinone
inhibitor of TERT -> 2,7-Bis[3-(ethylamino)propionamido]anthraquinone
inhibitor of TERT -> NSC-745797
inhibitor of TERT -> 2,7-Bis[2-(diethylamino)acetamido]anthraquinone
inhibitor of TERT -> 2,7-Bis(acetamido)anthraquinone
inhibitor of TERT -> CHEMBL89250
inhibitor of TERT -> CHEMBL144757
inhibitor of TERT -> SureCN12261351
inhibitor of TERT -> 2,7-Bis[2-(pyrrolidino)acetamido]anthraquinone
inhibitor of TERT -> 2,7-Bis[2-(butylamino)acetamido]anthraquinone
inhibitor of TERT -> 2,7-Bis(chloroacetamido)anthraquinone
inhibitor of TERT -> NSC-745883
inhibitor of TERT -> 2,7-Bis[2-(isopropylamino)acetamido]anthraquinone
inhibitor of TERT -> NSC-745886
inhibitor of TERT -> 2,7-Dinitroantraquinone
inhibitor of TERT -> NSC-745794
inhibitor of TERT -> 2,7-Bis(phenylacetamido)anthraquinone
inhibitor of TERT -> 2,7-Bis(cyclopentanecarbonamido)anthraquinone
inhibitor of TERT -> 2,7-Bis(butyramido)anthraquinone
inhibitor of TERT -> 2,7-Bis[2-(piperidino)acetamido]anthraquinone
inhibitor of TERT -> 2,7-Bis(cyclohexanecarbonamido)anthraquinone
inhibitor of TERT -> NSC-745887
inhibitor of TERT -> SureCN12261358
inhibitor of TGFBR1 -> CHEMBL564660
inhibitor of TGFBR1 -> 356559-20-1
inhibitor of TGFBR1 -> TbetaR-I Inhibitor
inhibitor of TGFBR1 -> CHEMBL362710
inhibitor of TGFBR1 -> 301836-41-9
inhibitor of TGFBR1 -> NAPHTHYRIDINE INHIBITOR
inhibitor of TGFBR1 -> SB-505124
inhibitor of TGFBR1 -> CHEMBL181640
inhibitor of TGFBR1 -> CHEMBL186966
